Organism: Homo sapiens
Source: Harmonizome dataset DrugBank Drug Targets
Set type: drug
Association: protein-drug associations by manual literature curation
Measurement: association by literature curation

Genes (15):
ABCC2, CYP2E1, CALM1, KCNA1, CYP2B6, CYP2A6, CACNA1S, CACNA1H, CACNA2D1, CACNB2, CACNA1C, CYP1A1, CACNA1D, ABCC3, CYP3A7

Set: Nifedipine
A dihydropyridine that has formula C17H18N2O6. (Chemical Entities of Biological Interest Ontology, CHEBI_7565)
Link: http://www.drugbank.ca/drugs/DB01115
